GOMF_5_N_7_METHYLGUANOSINE_5_TRIPHOSPHO_MRNA_HYDROLASE_ACTIVITY
Homo sapiens, MSigDB 2026.2.Hs, GO molecular function

5'-(N(7)-methylguanosine 5'-triphospho)-[mRNA] hydrolase activity

Exact source: GO:0140933

Members (6):
- DCP1A (decapping mRNA 1A)
- DCP1B (decapping mRNA 1B)
- DCP2 (decapping mRNA 2)
- NUDT16 (nudix hydrolase 16)
- NUDT17 (nudix hydrolase 17)
- NUDT3 (nudix hydrolase 3)
